GO term: oxidoreductase activity, acting on paired donors, with incorporation or reduction of molecular oxygen, NAD(P)H as one donor, and incorporation of one atom of oxygen
Species: Rattus norvegicus
Database: Gene Ontology annotations
Description: Catalysis of an oxidation-reduction (redox) reaction in which hydrogen or electrons are transferred from NADH or NADPH and one other donor, and one atom of oxygen is incorporated into one donor.
Identifier: GO:0016709
Parent terms: is a monooxygenase activity; is a oxidoreductase activity, acting on paired donors, with incorporation or reduction of molecular oxygen
Child terms with annotated genes: N,N-dimethylaniline monooxygenase activity (9); kynurenine 3-monooxygenase activity (1); nitric-oxide synthase activity (3); 4-nitrophenol 2-monooxygenase activity (1); trimethylamine monooxygenase activity (4); ketosteroid monooxygenase activity (10); albendazole monooxygenase activity (1); hypotaurine monooxygenase activity (3); anandamide epoxidase activity (4); F-actin monooxygenase activity (3); 3-demethoxyubiquinone 3-hydroxylase (NADH) activity (1)
Aspect: molecular function
Evidence codes: IBA biological aspect of ancestor; IEA electronic annotation; ISO sequence orthology; ISS sequence or structural similarity

Genes annotated directly (10):
- Fmo13 (flavin-containing monooxygenase 13): enables, IEA
- Mical1 (microtubule associated monooxygenase, calponin and LIM domain containing 1): enables, ISS; IBA; IEA; ISO
- Coq6 (coenzyme Q6 monooxygenase): enables, IEA; ISO
- Cyp26a1 (cytochrome P450, family 26, subfamily a, polypeptide 1): enables, IEA; ISO
- Cyp4f40 (cytochrome P450, family 4, subfamily f, polypeptide 40): enables, ISO
- Fmo1 (flavin containing dimethylaniline monoxygenase 1): enables, IEA
- Mical2 (microtubule associated monooxygenase, calponin and LIM domain containing 2): enables, ISS; IBA; ISO
- Cyp26b1 (cytochrome P450, family 26, subfamily b, polypeptide 1): enables, ISS; IEA; ISO
- Fmol (flavin containing dimethylaniline monoxygenase like): enables, IEA
- Coq7 (coenzyme Q7, hydroxylase): enables, IEA; ISO

Further genes annotated to more specific terms (26):
Fmo5, Nos1, Nos3, Akr1c14, Cyp3a2, Akr1c12, Fmo6, Akr1c8, Akr1c12l1, Fmo2, Cyp2e1, Akr1c3, Akr1c13, Nos2, Cyp2b3, Akr1c1, Akr1c19, Cyp2d4, Fmo9, Fmo3, Fmo4, Mical3, Akr1c2, Akr1d1, Kmo,
Cyp4x1
